Organism: Homo sapiens
Source: Harmonizome dataset TargetScan Predicted Conserved microRNA Targets
Set type: microRNA
Association: target gene-microRNA associations predicted using conserved miRNA seed sequences
Measurement: association by computational motif search

Genes (697):
DTX3, VCL, PRDM16, SOCS5, DENND1B, NBEA, GEM, TMSB4X, GRHL3, RHEBL1, TBC1D19, MAP3K7, WRNIP1, TMSB4XP8, KCNA4, PHF3, MPC1, ALDH3A2, PHTF1, PIP4P2, ZNF521, BCL2, TCEAL1, MPPED2, DNAJB11,
PIGV, PCDH8, DCAF5, GNAI1, GLCE, PTF1A, RANBP2, ZZEF1, TBXT, GPHN, MFHAS1, PAXBP1, XYLT2, KREMEN1, ABHD13, USP36, WWP1, KCNB1, PTPN14, KCNH7, CAP1, MYH3, HDLBP, SMURF1, PTPRE,
IRS2, KCNMB2, RAB12, BMAL1, PHLDA1, LGSN, SGPP1, XDH, AZIN1, TLCD4, PHKB, RBM26, C1GALT1C1, SKIC3, PFN2, PKHD1, PACRG, SPARCL1, SPRY2, NRG3, CPEB2, TBX2, FXR1, GRIK2, VASH2,
TEK, BPNT2, KLF5, RAB2B, BAHCC1, FBXO33, ACSL6, N4BP2L2, RAB7A, LRRC57, STK4, TACC1, ANO8, DZIP3, IGF1R, DLL4, GAN, SYN1, PTBP1, CLCN5, KCTD9, DPP4, TMEM170B, FNBP4, KCNK3,
OTX2, ANKRD13C, CNTN4, SULT4A1, RAB11FIP2, RAPGEF2, FERMT2, AUTS2, KDM5C, AGAP1, PDE10A, PDE7A, STIMATE, STT3A, BRINP1, CXCL12, FAM168B, ADD1, CLDN18, SBNO2, ATP11A, XYLT1, PDS5A, KCNC4, EPHA4,
NRIP1, CALM2, BCL11A, CDC42, BTG3, MAPK1IP1L, KCNQ4, NTF3, SESTD1, ACVR1C, ZNF148, SYNPR, BACH2, SYDE1, FMR1, PCDHGB2, CPSF2, PCDHGC3, PCDHGA12, PCDHGA11, MTFR1, MED13L, PCDHGA10, PCDHGB1, SLAIN2,
PCDHGA1, PCDHGA5, DOC2A, PCDHGA3, PCDHGA2, PCDHGA8, PCDHGC5, PCDHGA9, C17orf75, PCDHGB4, HS3ST5, PAIP1, PCDHGB7, PCDHGB6, PCDHGA7, PCDHGC4, PCDHGA4, PCDHGB5, PCDHGB3, PCDHGA6, DYNLT3, EEF2K, DACT1, ARHGEF38, CNTN5,
HIPK2, DARS1, ZFP1, ANK3, TBX3, RNF144A, HNRNPA2B1, APPBP2, FAM76B, FHIP2A, ZDHHC20, TPCN1, PAN3, IKZF1, SH3GL2, ENTR1, KLHL5, GDF6, CALCRL, KANK4, SPOPL, TMEM64, SRSF10, CERS3, IPO7,
LYST, CALN1, HECW2, LHX1, GABRB2, NR4A3, ATP6AP2, ORC4, SEMA3A, MYEF2, PAPPA, SS18, ADO, UNC5A, KCNQ3, SH3KBP1, UNC5C, CRTC1, JAK1, HERC3, DCC, CABP7, AZI2, ZNF793, REST,
SLC7A14, ING2, PANK1, OXR1, HECTD2, VEZF1, FBXO28, MBTD1, ZEB2, MYO5A, CAPRIN1, PLCB1, CRBN, SERBP1, ARMC8, VAMP3, UBE2Z, INA, GFPT2, SLITRK5, NOVA1, ADAM19, GABBR2, NR3C2, ZC3H12C,
CNTNAP1, EIF4E3, C1QTNF3, TMEM150C, DSE, PEX5L, H3-3B, RORB, SOST, DDIT4, FAM177A1, DTNA, NLGN1, FRMD4A, ADAM10, ASB8, NAPG, RAVER2, ZNF711, JOSD1, ATP2A2, PELI1, KCNA1, NUFIP1, KIAA1549,
RAB21, CLVS1, MTDH, PTGFRN, FOXJ3, USP9X, FAM124A, KDSR, KCNK10, TRIO, TCERG1L, KPNA3, SUSD6, NFIB, HEY2, SLCO5A1, MAMLD1, KLF13, ACVR1B, IGFBP3, GABRB3, PTCH1, UNKL, ME1, TTC28,
NFIA, PIGA, GNPDA2, SGCD, MTMR12, NCOA2, ADAMTS8, LIMS1, ZNF654, PLEKHM1, YIPF2, PLPPR4, SLC9A9, PDE4D, FHIP1A, DAGLA, HSDL2, ASB7, UBE2J1, PPP1R12B, SUN2, SYT10, ZNF644, ACOT13, ZCCHC2,
IRX2, SACS, NPTN, JAKMIP3, EPHB2, PRRC1, DESI2, KCNIP4, GPR158, NEUROD1, UPP2, AZIN2, RSBN1, DPY19L1, ROBO2, DMD, SPHK2, CACNB4, IKZF2, GNAZ, PLEKHA3, RTN4RL1, ARID1A, IQCK, LMX1A,
TRPS1, AGO3, FOXO3, WDR48, APC, ATP2C1, SERTAD2, SYT4, PTPN3, RAD51D, UTRN, RPL22, TENM3, RCAN2, MEF2C, VWA5B2, GPR4, KLHL28, STMN2, MARCHF9, FFAR4, KLF3, PPP1R12A, FAM168A, SCN5A,
HOXC8, HTR1F, CCSAP, RHOU, SIX3, CCDC50, PURA, CREB5, TWF1, FURIN, TET2, HECW1, SATB1, ITSN2, SLC26A7, SOCS2, ZFHX4, TAGLN3, ARF1, RYR2, RYR3, SIRT1, NEFM, MIMS2, PEA15,
UTY, ARID4A, MYO16, SGK3, SSBP3, ELOC, YTHDC1, BICD2, MARF1, C8orf44-SGK3, ARHGAP23, FZD3, UBFD1, JAG1, ROCK1, NEK9, PDP2, TXLNG, MATN2, SH3BP4, DKK2, AMOT, ANGPT1, MTMR10, SYT2,
NAPB, CDH13, RICTOR, KCNC1, ACTN4, BTBD7, GRB2, SEL1L3, ZBTB43, C9orf40, NEUROD4, KCND1, CIB2, LARP1B, ZNF385C, MON2, SPTBN4, NFATC3, MTF1, NAV2, TSHZ1, ING3, ARHGEF6, VAMP2, SCN3A,
RNF169, APBB2, NOL4L, ZNF879, EEIG1, RBAK, DDX6, SAR1B, CELF6, EGR3, PKNOX2, ZBTB7A, ZNHIT6, IFFO2, VAMP4, KDM6A, C11orf87, JPH3, RAB3IP, MYCBP, RABGAP1, ANKRD52, TRHDE, SLC6A15, BNC2,
DCLK1, KRAS, DACH1, ANKRD50, FAT3, FAM120C, SGMS2, ZNRF2, PSMA5, GPAT4, SP3, OPN5, SMARCD2, ZBTB34, ZDHHC2, SNAI1, LDLRAD4, CRMP1, NF1, RAI14, ARHGEF40, KCNAB1, CMIP, SPAG9, GPCPD1,
TGFB2, SORL1, EFNA3, SEMA4G, INHBB, MICAL3, SLC4A4, MTF2, TTYH3, AEBP2, YTHDF3, NAMPT, NHSL3, OSMR, ZNF217, BAG4, CKAP4, ETV1, PAX2, PALM2AKAP2, DUSP3, OSBPL6, ZDHHC1, BPTF, ARNT,
RNGTT, TESK2, RNF26, MYT1L, CADM2, AMMECR1, SEMA4F, RAP2B, MDGA2, ACVR2A, GPR85, ACAP3, DLGAP4, ANK1, EFHD2, ANKRD10, IGLON5, TAF4, DOT1L, GAB1, ZBTB7B, AIDA, TAOK1, SCML2, PIK3R1,
LPP, PCDHAC2, PCDHA13, PCDHA12, PCDHA11, PCDHA9, PCDHAC1, SPTBN1, FLT1, PCDHA2, PCDHA3, PCDHA1, PCDHA6, PCDHA10, PRKAB2, SH2B3, PCDHA8, PCDHA5, PCDHA4, PCDHA7, PRKCZ, C21orf91, GRIK3, EBF1, KATNIP,
LCOR, UBE2K, ERO1B, ADGRA2, RCOR1, SIGMAR1, TENT4A, PSD3, NEUROD2, CAPN15, PITPNB, FBRSL1, CHD7, ADAT2, ARIH1, FRMPD4, PHIP, PXDN, STIM2, NMT2, RBBP5, SP8, SOX6, TP53INP2, KMT2D,
TBC1D30, BEND4, ETNK1, UBL3, USF3, CACNA1B, ELL2, NEBL, SNPH, FAXC, PDP1, SCRT2, ADCY1, EFNB2, POU2F1, CDK19, THAP2, PHC3, SPRED1, SSH2, CCSER2, STEAP2, UBE2G1, SKI, UBN2,
PTPRD, JADE1, TNRC6B, TCF4, STRN, NAA50, ARK2C, C6orf120, QKI, ZCCHC14, MKNK2, BSN, CCND2, NCAM2, NPAS3, ZMIZ1, CBX5, UBE2W, RFFL, ATP2B2, KLHL3, PPP6C, FOXN3, KPNA4, FGD4,
SNTB2, PHF21A, ATXN1L, OTUD7B, FLRT2, ZNF652, WWC2, HCFC2, CPEB4, GATAD2A, TENM1, CACNA1C, MITF, LAMC1, PCLO, INO80D, KCNA6, ATAD2B, DVL3, ZNF704, ENAH, SYT9, ARFGEF3, CILK1, PXMP4,
AGO1, DCP2, STXBP5L, MBNL3, USP31, CNOT6L, PRTG, GATAD2B, CDON, FRS2, RUNX1T1, KDM7A, ILRUN, PEG10, AFF4, WASF2, CYTH3, SAMD12, TMEM151B, E2F3, NAV1, NFASC

Gene list: hsa-miR-448
microRNA 448. microRNAs (miRNAs) are short (20-24 nt) non-coding RNAs that are involved in post-transcriptional regulation of gene expression in multicellular organisms by affecting both the stability and translation of mRNAs. miRNAs are transcribed by RNA polymerase II as part of capped and polyadenylated primary transcripts (pri-miRNAs) that can be either protein-coding or non-coding. The primary transcript is cleaved by the Drosha ribonuclease III enzyme to produce an approximately 70-nt stem-loop precursor miRNA (pre-miRNA), which is further cleaved by the cytoplasmic Dicer ribonuclease to generate the mature miRNA and antisense miRNA star (miRNA*) products. The mature miRNA is incorporated into a RNA-induced silencing complex (RISC), which recognizes target mRNAs through imperfect base pairing with the miRNA and most commonly results in translational inhibition or destabilization of the target mRNA. The RefSeq represents the predicted microRNA stem-loop. [provided by RefSeq, Sep 2009] (NCBI Entrez Gene Database, 554212)
Link: http://www.targetscan.org/cgi-bin/targetscan/vert_70/targetscan.cgi?mirg=hsa-miR-448
